Liver Diseases, Parasitic
Homo sapiens, Comparative Toxicogenomics Database

Identifier: MESH:D008109

Marker or mechanism genes (9):
- TP53 (tumor protein p53): PMID 22561520
- KRAS (KRas proto-oncogene, GTPase): PMID 22561520
- SMAD4 (SMAD family member 4): PMID 22561520
- RNF43 (ring finger protein 43): PMID 22561520
- PEG3 (paternally expressed 3): PMID 22561520
- KMT2C (lysine methyltransferase 2C): PMID 22561520
- ROBO2 (roundabout guidance receptor 2): PMID 22561520
- CYP2A6 (cytochrome P450 family 2 subfamily A member 6): PMID 8896890
- GNAS (GNAS complex locus): PMID 22561520
